Organism: Homo sapiens
Source: Harmonizome dataset GO Biological Process Annotations
Set type: biological process
Association: gene-biological process associations from curated gene annotations
Measurement: association by literature curation

Genes (11):
CD248, RGCC, COL18A1, THBS1, FASLG, PRKCI, GPER1, CD40, CD40LG, ANO6, AKR1C3

Gene set: positive regulation of endothelial cell apoptotic process
Any process that activates or increases the frequency, rate or extent of endothelial cell apoptotic process. (Gene Ontology, GO_2000353)
Link: http://amigo.geneontology.org/amigo/term/GO:2000353
